nfkappab
Homo sapiens, Harmonizome dataset GeneRIF Biological Term Annotations

Set type: biological term
Association: gene-biological term associations from literature-supported statements describing functions of genes
Measurement: association by literature curation

Genes (1231):
KSR2, ATF3, MIR9-1, BACE1, PTRH2, EPOR, TICAM2, ETS1, LIPG, NLRP3, SDC1, PIK3CD, ZMYND11, FASLG, PIN1, TIRAP, MIR200C, GPHB5, AXL, DHX58, CARD10, MIR30B, MIRLET7A1, PSMB10, TNC,
CXCR6, IRAK4, SAA1, USP10, CD40LG, NLRC3, UBE2L3, ITGB5, APBB1, VCP, BIRC5, CTH, APOA1, NDRG1, MIR138-1, CCL15, PARK7, CP, IFNL3, DPF3, CXCL6, LDOC1, IER3, PTGER2, TNFRSF1A,
LMX1B, TAOK2, CASR, APOH, TIMP1, PTGES, MAP3K5, LTF, HSPB1, CCN1, SMAD4, VCAM1, IGF2, RAB7B, CR2, GDE1, STUB1, BBS1, GNB1, USP4, HSD3B2, EDNRA, CAPNS1, IRF2, PRKCE,
CD9, TNFSF13, NKRF, PLCE1, NFE2L2, WNT2, BMP4, MIR22, HLA-B, FAF1, AIMP1, KCTD10, P2RX3, UBE2V1, PIK3R2, KLF6, TAB1, KRT35, AGGF1, MAPK14, GDF5, RFC1, SOCS3, DIO2, CDK5RAP3,
PIK3R1, COPS8, TNFRSF8, XRCC5, NMRAL1, OTUB2, NUCLEOLIN, UGT1A1, GNAQ, MMP13, EDN1, CARD14, TCEAL7, PIK3CB, IGFBP3, LTB, TSC22D3, NPTX2, PARP1, TXNRD1, MST1, DUSP1, RRAD, NLK, HABP2,
PVR, SMAD1, LEP, E2F1, CYP4F2, BSG, CREBBP, HOXA9, BCL6, ORAI1, CLTC, LIN28A, GATA3, SLC30A4, TDP2, TNFRSF12A, PRDX3, PSMD10, AGT, CXCR3, DNMT1, NOD2, ITGB3, ANXA4, PRKCI,
FCGR1A, IKBKE, IL20, G3BP1, PTGFR, ZC3H15, IRAK2, OPTN, STING1, GSN, ALOX5, TRIB3, TBXAS1, MMP1, ANKRD1, NOX4, TRAF7, MCL1, TNIP1, MAP2K6, GUCY2C, DMBT1, APEX1, SREBF1, CAMK2G,
CARM1, IGFBP2, MIR362, BNIP3L, SETD6, FN1, ISG15, XPO1, FKBP4, NR2C2, TLR3, IRF1, CXCL8, MIR520C, GLRX, PPM1D, EEF1A1, PSMD4, TLR4, EIF4E, GAST, TRAF3IP2, YWHAE, CFTR, USP24,
INS, HMGA2, EPSTI1, IL33, NCOA4, MAP3K8, CD38, TGFBR2, ERBIN, SPI1, CETP, BCL2, TLE1, HNF4A, TNFRSF9, MAP2K3, CTNNBIP1, BAG1, MIR143, DNASE1L2, BTF3, PIM1, CSF2, POLR2A, UXT,
SERPINA1, MAP3K14, CCL23, ZNF268, FREM1, VIM, PPP2CA, GBP1, DMD, MIR125A, EGFR, DAXX, RIGI, DDIT3, NFKB2, HPSE, GADD45G, ANXA1, PLK4, MIR155, AKR1B10, GNB2, TBL1XR1, CEACAM1, IL22RA1,
BTG2, ERG, RAF1, FADD, RIPK4, IL23A, MIR125B1, SHH, CRH, MT-CO1, MIR448, ELAVL1, H2AB3, FOXO1, MIR193A, ITGAM, MAP3K3, ESR2, IL13, PIGR, WNT1, DPF2, PAK2, LGALS1, SAT1,
IRAK1, TNFRSF11B, RAC1, FOLH1, MT1E, SMAD6, CDKN1B, NGFR, FPR2, MAP3K1, RTKN, IL11, TERT, SERPINB4, SUPT5H, TNFRSF6B, KIRREL2, CCDC50, TNFRSF17, HSPD1, USP7, ZEB1, MYCN, RUNX1, PLCD1,
ZFTA, CXCL12, BBS4, GADD45A, PPP2R5C, AURKA, ITGB1BP1, FGFR2, CCL2, TMEM134, SOX9, IL2RA, GSK3B, AKAP13, CD36, PRKCD, MIRLET7I, DEFB103B, STAT5A, TYK2, TMPRSS2, RNF11, CCND2, MAPK8, CREG1,
NCOR1, CTSB, CREB1, PRINS, DAB2IP, P2RX1, SLURP1, ADAM15, XRCC6, SLC6A6, MMP3, CASP8, TNFAIP1, DDX20, GDF15, PPM1A, TNFSF13B, TMC8, TRAF4, ATP1A1, PPARD, HLA-A, NQO1, TRIM38, TRIM45,
HSF1, ADORA3, TRPC1, S100A12, MAGED1, IL19, CCNA1, GRM5, CITED2, NSD1, CXCL13, TRIP6, WNT10B, IL15RA, CASP1, HAS1, GHRL, NR1H3, RANBP9, TGFB2, SCGB1A1, FGF16, MAP2K2, ID1, FNDC3B,
RHOB, MIR146A, NFKBIB, PDIA3, CDH1, EGF, ZBP1, TRIM14, NR4A1, ABL1, COL1A1, DDB2, MIR26B, ATM, TNIP2, MECP2, CHUK, EWSR1, TNFRSF10A, TRAF5, TOLLIP, BMP2, ABCG2, FLT1, NOS2,
MYLK, CYP11A1, CXCL9, CPAP, GDNF, ALPL, PLA2G2A, MAFIP, PDGFD, BAK1, NFATC1, CCN2, ITGA2B, MAPK7, MICA, ZNF580, SP3, CDK6, PPARA, S100A8, TREM1, PRKCA, PLAUR, NR2F2, FGG,
HRES2, NR1H2, PLAU, TACR1, CD14, CX3CL1, IL32, NFATC3, STK38, PIM2, CCN4, CHRNA7, IKBKB, RBPJ, PRKCB, PRICKLE1, TRADD, PPIA, CLCN3, SUPT4H1, DHX15, PEBP1, S1PR2, BCR, CAV1,
FAS, DEFB4A, IGF1R, CAPN3, HSPA1A, WWTR1, RIPK2, NTN1, RELB, CASP14, IL17RA, SIRT6, PTPN6, KRAS, USP48, ARNT, CDK9, MUC6, UTS2, PLAT, PADI4, FHL2, PLA2G4A, GRIN2A, NPPA,
AGER, MIR1228, TERF2IP, THBD, FLT3, ATRAID, NR3C1, LNX1, TRIM40, TFF3, TFF1, CXXC1, FBP1, CCR2, NLRC5, NCF1, ATP4A, SMAD9, VEGFC, FCGR2B, CYP1A1, KLF1, CLSPN, TCAP, XIAP,
DCD, MIR18A, TNFRSF10B, MUL1, DPH1, NLRP2, IDO1, CAT, SRC, MID1, MUC7, APOE, PHB1, CIRBP, LILRB1, EIF2AK2, NOTCH1, FLT4, ADIPOR1, AKT2, IL1R1, IL17C, CEBPG, ABCA1, ERC1,
IFNL1, PML, SLC25A27, SLCO3A1, CD40, BRCA1, ADAMTS9, NFAT5, CD74, CASP3, CELA3B, BNIP3, IFNG, MMP9, CX3CR1, FGF21, CASP8AP2, ST8SIA1, TFG, STAMBPL1, AMH, TAB3, MIR182, F2RL1, TXNRD2,
ROCK1, TXN, CXCL10, EPO, IL17A, FHL3, TP63, NRF1, MFGE8, SERPINE1, CHI3L1, NOX1, SERPINI1, FCRL3, EDARADD, GPX1, CCNT1, CXCR4, MUC1, CC2D1A, REL, MIR200B, TRAF1, PIDD1, MAP2K4,
ALOX15, GNAS, ZC3H12A, GAB1, ANKH, NEDD8, MAPK1, SOCS1, MIRLET7A3, FFAR2, TNFRSF21, ZBTB7A, HSD3B1, IL10, EGR2, IGFBP6, LYN, S100A6, HMGB1, RPS3A, TNFRSF14, ERAP2, HAMP, PAK1, CABYR,
MAPKAPK2, ROMO1, LURAP1, KIR2DL4, APP, TRAF3, PLXNB1, RASSF1, MIR31, PRDM1, HIVEP2, MSX2, PLD1, RSF1, SOD1, HSP90AA1, AIF1, FOS, MTPN, MIR9-3, TP53, MLLT11, TLR9, SMARCA4, USP21,
NR1I2, NFKB1, WASF3, CLDN5, CRTC2, SLC3A2, ITGA4, MIR195, API5, OTUD7B, PPP4C, BAX, ITGB1, TANK, BCL10, RETN, ACE, RGCC, HSPA8, BBC3, RIPK1, EIF2AK3, PPM1B, TRAF6, ELANE,
HGF, CMIP, PALS1, MUC2, FOXO3, NET1, MIR365A, CD2, UBD, IL36B, IFNA1, BDKRB2, CCN3, KAT2B, GCH1, HEATR3, PGP, STC1, GNRH2, ACKR3, BCL2L1, UTP4, WT1, PYDC2, CEBPB,
IFI16, LTA, DNAJA3, TGFBI, CD59, BCCIP, TNFSF11, GPX7, NGF, MIR200A, F3, RFFL, NFATC2, CXCL14, MIR140, APBB2, KEAP1, ALCAM, CD83, STAT4, CCDC22, TRAPPC9, IFNL2, IGF2BP1, BAG3,
HSPB8, DDRGK1, PLCG1, KRT18, NOD1, SOS1, TNFRSF4, PTK2B, AR, F2RL3, CCL27, HAS2, STAT1, EIF5A, LAMA1, PRTN3, RALBP1, PTK2, IL12B, PRMT5, RPS6KA5, VIP, MIR146B, TAPBP, APPL1,
MYD88, ELF3, TNFRSF1B, SPP1, SMARCA2, TP53BP1, NOS3, DYNC2I2, PAX8, IFNB1, NR1H4, PPARGC1A, TNFSF10, ARHGEF6, CD44, CEBPE, NSD2, ACTN4, ZFP36, PPP3R1, CYLD, NKX2-8, PTGS2, PPP1R14A, ARHGEF2,
MUC5AC, GGT1, NUMBL, DAPK1, POMC, CTCF, ARRB2, UCP2, CEBPA, CLOCK, TGFBR3, RABAC1, SENP2, CBLB, THBS1, PKD3, IRF7, B2M, CARD9, UCHL1, CSNK2A1, TNFRSF13C, TFPI, INPP5D, HDAC1,
NFX1, SHBG, TRIM24, PTGER4, JUN, PTGDR2, TAP2, TSR2, GKN1, USP2, NEWENTRY, MSR1, ADAMTS4, CDC25A, CREB3, TRIM22, FCGR3A, KDM6B, TIMP2, TBX21, TNFRSF25, ACP3, PAPPA, DGKA, BIRC3,
ADORA2A, TRPC6, ITGAV, PGR, S100A4, FAT1, TIFA, GNGT2, FGF7, SQSTM1, CFB, PRDX1, NKAP, UNC5CL, ICAM3, USP20, CXCL1, ITGB2, EPAS1, PPARG, EDAR, GRK5, CRP, MIR29C, SDC4,
CTNNB1, HIVEP3, MAP3K7, PIK3CA, PHEX, CYP1B1, POU2F1, PIK3CG, BANP, ALK, MIR181B1, MRTFA, SOST, SMAD3, CD274, IL17RC, MTOR, IL1RN, CSF1, DYNLL1, LCN2, VHL, CARD11, PTPN13, UBC,
IRF5, MIF, CD69, FGFR4, PSMB9, MAP2K1, IL25, CLU, UBE2O, DIRAS3, FGF2, MIR126, PPP3CA, IL24, HES1, TAC1, PI3, PTPN11, TRIM21, HSPA5, MAP3K2, APC, ADAM12, TSLP, CAMP,
CCR1, MST1R, DRD2, KAT5, CARD8, IL4, FKBP5, CASP4, NCOA3, CCL4, MALT1, IRF8, MTDH, PNOC, PRKD1, PNPLA2, CCR7, KITLG, F2, HDAC4, EZH2, EGR3, S100A9, MAX, KISS1,
BRAP, CSNK1A1, STK40, SIRPA, CYP3A4, PTEN, IRF3, CCL20, PRKDC, IKZF1, TCL1A, PRKRA, XBP1, PAWR, ALB, TLR2, EGR1, RPS6KA4, CYBB, TNF, CARD6, PROKR2, HINT1, STMN1, TLR1,
TNFSF12, BRAF, TCF7L2, ZFP91, PTGER1, CDKN2A, GRIN2B, IL18, MIRLET7B, L1CAM, PCBP1, CSK, VDR, STAT5B, ITGA3, SDCBP, PLD2, CKS1B, FOXC1, JAG1, HBEGF, BST2, CCL5, MAPK9, PKD2,
FSCN1, SOX4, SP1, DUSP4, TP53BP2, ILRUN, ALS2, PLK1, TINF2, MITF, IL22, LZTS2, SGK1, TCF3, SYK, KL, PRKCZ, OFD1, MAP4K1, MYC, TLN1, SNCA, MMP2, PDCD5, MAPK3,
PHF20, TRAF2, BRD4, GZMB, PAX7, MIR19A, CD63, CCL3, STAT6, MT-CYB, NFKBIA, EDA2R, TP73, PRKN, DUSP14, IGF1, TAB2, TRIM8, KHDRBS1, BCL2A1, ERAP1, AKT1, FERMT3, TAP1, ARRB1,
EDA, SPHK1, NLRP6, CEBPD, EPCAM, PDPK1, MIR34A, FCAMR, MT2A, BDKRB1, GADD45B, RHOA, IVL, RAD51, CTNND1, SELE, IL6, PCSK9, CD4, ERRFI1, PRKCH, ZAP70, HTRA1, RB1, TBK1,
RPAP3, ESM1, FAIM, BIRC2, GJA1, GAS6, LPL, FOXP1, PIAS4, CAST, PKHD1, TFRC, AQP5, CD200, AKIP1, JAK1, PARG, EP300, TIGIT, NR4A2, LCK, HLA-G, IL36A, ACIN1, RPS3,
TAX1BP1, CALCOCO2, MIR373, TXNIP, PYCARD, MTAP, PDGFA, KDR, SND1, CCL22, PBK, MYBBP1A, PROC, TNFSF15, VEGFA, PHLPP2, SIRT1, FYB1, SLC39A8, SUMO4, ITGA5, PROCR, TGFB1, MIB1, CCR5,
MIR21, MERTK, SLC2A1, TLR6, IL31, AZI2, SMAD5, NAMPT, MAVS, PRKCQ, ALOX5AP, DACT1, MME, UBE2N, PIAS3, ELK1, EGLN2, HMOX1, NLRP12, PTGER3, SERPINF1, NDRG2, TGM2, GAPDH, CD28,
IKZF3, NXNL1, COMMD6, MDM2, SOD2, NRG1, IL36G, GATA6, RRM2, GLS, ESR1, STIM1, CASP2, F2R, BCL3, ERBB2, PINK1, TNFRSF11A, CCL17, KDM2A, TLR5, BAD, THBS2, TNFSF14, GNB1L,
BCL2L11, ZFAND5, CCND1, CXCL5, CAPN1, LTBR, VASP, ADGRG1, HOXB13, SIVA1, MIB2, STAT3, ING4, PROX1, GOLPH3, CXCR2, TNFAIP3, NAA10, AGTR1, KLK3, NKIRAS2, BLCAP, CDX1, CDX2, ZBTB7B,
IL1B, NRP1, NPHS1, TICAM1, PDLIM2, FCGRT, SSTR2, HNRNPD, ZNF148, AJUBA, CFLAR, NFKBIZ, ABCB1, JAK2, TRIM5, COMMD1, OTUB1, BTK, MIR486-1, IKBKG, SMAD7, ERN1, GNA13, CDH17, CD80,
CDKN1A, ELN, AHR, AICDA, C5AR1, TRIM23, TNIP3, IL2, PPP4R1, KLF8, USF2, PTP4A3, ADIPOQ, ANKRD2, BDNF, CD86, PRKACA, IFNGR1, TRA, RELA, NFKBIE, SHARPIN, RCAN1, LGALS3BP, BRMS1,
AGTR2, AMOTL1, TRIM32, FOXP3, KCNA2, ATF4, IL33R, MIR23B, SUMO1, PPP1R13L, PTPA, GRIN1, CHFR, CCL19, IL1A, HRAS, IRS2, PRKAA1, TXN2, HIF1A, CYP27B1, IL15, BMI1, FHIT, TGFA,
LILRB4, ICAM1, ACAP1, MACROD1, TUT4, NPM1
